Organism: Bos taurus
Source: Gene Ontology annotations
Aspect: biological process
Evidence codes: IBA biological aspect of ancestor; IEA electronic annotation; ISS sequence or structural similarity

Genes annotated directly (7):
- GADD45A (growth arrest and DNA damage inducible alpha): involved in, IBA; IEA
- GADD45B (growth arrest and DNA damage inducible beta): involved in, IBA; IEA
- GADD45G (growth arrest and DNA damage inducible gamma): involved in, IBA
- GDF6 (growth differentiation factor 6): involved in, ISS
- LEP (leptin): involved in, IEA; ISS
- RELL1 (RELT like 1): involved in, IEA; ISS; IBA
- RELL2 (RELT like 2): involved in, IEA; ISS; IBA

Genes annotated directly: involved in, IEA (7):
- A0AAA9TJD5
- AGER (advanced glycosylation end-product specific receptor)
- BMP4 (bone morphogenetic protein 4)
- DSC2 (desmocollin 2)
- HAND2 (heart and neural crest derivatives expressed 2)
- MAP3K4 (mitogen-activated protein kinase kinase kinase 4)
- ZC3H12A (zinc finger CCCH-type containing 12A)

GO term: positive regulation of p38MAPK cascade
Any process that activates or increases the frequency, rate or extent of p38MAPK cascade.
Identifier: GO:1900745
Synonyms: activation of p38 cascade; activation of p38 MAPK cascade; positive regulation of p38 cascade; positive regulation of p38 MAPK cascade; up regulation of p38 cascade; up regulation of p38 MAPK cascade
Parent terms: is a positive regulation of MAPK cascade; is a regulation of p38MAPK cascade
Regulates: positively regulates p38MAPK cascade
